# DNA repair-dependent chromatin remodeling

Organism: Sus scrofa
Source: Gene Ontology annotations
Aspect: biological process
Evidence codes: IBA biological aspect of ancestor; IEA electronic annotation

A chromatin remodeling process that allows DNA repair enzyme to access genomic DNA and repair DNA lesions.

Genes annotated directly (2):
- HPF1 (histone PARylation factor 1): involved in, IBA; IEA
- UIMC1 (ubiquitin interaction motif containing 1): involved in, IBA; IEA

Genes annotated directly: involved in, IEA (17):
- KDM1A (lysine demethylase 1A)
- HDGFL2 (HDGF like 2)
- APLF (aprataxin and PNKP like factor)
- USP51 (ubiquitin specific peptidase 51)
- EP300 (E1A binding protein p300)
- PHF1 (PHD finger protein 1)
- DTX3L (deltex E3 ubiquitin ligase 3L)
- UBR5 (ubiquitin protein ligase E3 component n-recognin 5)
- HDAC3 (histone deacetylase 3)
- SIRT7 (sirtuin 7)
- ASF1A (anti-silencing function 1A histone chaperone)
- CTPS1 (CTP synthase 1)
- BABAM1 (BRISC and BRCA1 A complex member 1)
- RNF8 (ring finger protein 8)
- BRCC3 (BRCA1/BRCA2-containing complex subunit 3)
- KAT5 (lysine acetyltransferase 5)
- PARP2 (poly(ADP-ribose) polymerase 2)

Identifier: GO:0140861
Synonyms: DNA damage-dependent chromatin remodelling
Parent terms: is a chromatin remodeling; part of DNA damage response
